Gene list: TG(22:0/20:5(5Z,8Z,11Z,14Z,17Z)/22:5(4Z,7Z,10Z,13Z,16Z))
Species: Homo sapiens
Database: Harmonizome dataset HMDB Metabolites of Enzymes
Link: http://www.hmdb.ca/metabolites/HMDB46923
Set type: metabolite
Association: protein-metabolite associations by manual literature curation
Measurement: association by literature curation

Genes (34):
APOA1, APOA4, APOA5, APOB, APOC3, APOE, CD36, CEL, CES1, CETP, CPT1A, CPT1B, CPT2, DGAT1, DGAT2, LIPA, LIPC, LIPE, LIPF, LIPG, LPL, MGLL, MOGAT1, MOGAT2, MOGAT3,
MTTP, P4HB, PLB1, PNLIP, PNLIPRP1, PNLIPRP2, PNPLA3, PNPLA4, SLC27A1
